Gene set: LPCAT4
Species: Homo sapiens
Database: Harmonizome dataset Pathway Commons Protein-Protein Interactions
Description: lysophosphatidylcholine acyltransferase 4. Members of the 1-acylglycerol-3-phosphate O-acyltransferase (EC 2.3.1.51) family, such as AGPAT7, catalyze the conversion of lysophosphatidic acid (LPA) to phosphatidic acid (PA), a precursor in the biosynthesis of all glycerolipids. Both LPA and PA are involved in signal transduction (Ye et al., 2005 [PubMed 16243729]).[supplied by OMIM, May 2008] (NCBI Entrez Gene Database, 254531)
Link: http://www.ncbi.nlm.nih.gov/gene/254531
Set type: interacting protein
Association: protein-protein associations from low-throughput or high-throughput protein-protein interaction data
Measurement: association by data aggregation

Genes (3):
- ELAVL1 (ELAV like RNA binding protein 1)
- PLA2G4A (phospholipase A2 group IVA)
- UBC (ubiquitin C)
